Gene list: C6orf203
Species: Homo sapiens
Database: Harmonizome dataset Pathway Commons Protein-Protein Interactions
Description: chromosome 6 open reading frame 203.  (NCBI Entrez Gene Database, 51250)
Link: http://www.ncbi.nlm.nih.gov/gene/51250
Set type: interacting protein
Association: protein-protein associations from low-throughput or high-throughput protein-protein interaction data
Measurement: association by data aggregation

Genes (260):
TFAM, MRPS28, MRPL48, CHCHD1, HARS2, PMPCA, NDUFS8, MRPS7, MRPS18A, FASTKD1, GTPBP10, PHB2, SULT1A2, MRPL54, MALSU1, OXR1, MTPAP, RPUSD4, STOML2, AARS2, MRPS31, HSD17B10, PNPT1, COPS5, MRPS18B,
HDHD5, HNRNPDL, ACOT11, DMAC2L, DIAPH1, AFG3L2, ERAL1, SUGT1, TUFM, MRPS15, FASTKD2, HSPA9, MRPS21, ATP5PD, MRPL43, COX4I1, DLD, MTIF2, SLC25A1, MRPS2, UBC, PUS1, PRDX4, MRPL41, VDAC1,
RCC1L, MRPS6, SHMT2, ACAD9, AGK, BTF3L4, MRPS34, ABCB7, MRPS30, MRPS24, PYCR2, SLC25A6, THNSL1, MRPL18, SLC25A10, TEFM, SNCA, MRPL49, MRPL9, MRPL10, METTL17, NRDC, PAXX, ATP5MG, GLUD1,
LONP1, OAT, ATP5F1A, MRPL14, TSLIG1, IMMT, MRPL11, MRPL20, NDUFA9, MRPS23, SLC25A11, ME2, MRPL17, PRDX5, MRPL58, NGRN, MRPL19, MRPL44, DNAJA3, MRPL13, TOP1, GADD45GIP1, MRPL55, MRPL24, MRPL22,
MMAB, PRORP, MRPL27, MRPS14, MRPS17, PCCB, PARS2, C1QBP, DAP3, COQ8A, RPUSD3, PDK3, MRPS5, NDUFS2, MCCC2, MRPS25, MRPL46, NDUFB4, UQCRC1, CPT2, NDUFAF3, ALDH1B1, MCU, PHB1, TIMM21,
GRSF1, NRF1, SARS2, MRPS26, NDUFV1, HSPD1, DBT, ECH1, RABGGTB, MRPL50, PARP4, MRPL21, BDH2, DHX30, AP2M1, MTG1, HSPA1B, UFM1, FARS2, NIPSNAP1, SLC25A18, PUSL1, MRPL2, NT5C, MRPL37,
EEF1B2, BOLA2, MRPL16, NDUFS3, MTIF3, PTCD1, MRPL23, SUPV3L1, KARS1, PGAM5, SUCLA2, POLDIP2, MRPS22, MRRF, YME1L1, ALDH1L2, MCAT, APP, MRPL4, NSUN4, MRM1, MRPL28, ECI1, RBFA, MRPS9,
MRPL3, MOV10, OXA1L, SLC25A4, PRMT1, SFXN1, NOA1, MRPS35, ACOT9, LETM1, MRPL39, MYO18A, SLIRP, MRPL12, KIFBP, MRPS16, H1-0, TRUB2, ACADVL, TMLHE, AIFM1, ATAD3A, VARS2, SLC25A12, NDUFS1,
TARS2, FLAD1, MRPL51, ISCA1, TWNK, RPS15, MDP1, HIKESHI, HK1, NDUFA13, MRPL47, ATP5PB, EIF5B, STRAP, ATP5F1B, YARS2, GRPEL1, ALDH18A1, PTCD3, SSBP1, MRPL1, GFER, MRM3, UQCRFS1, PMPCB,
SLC25A3, MMUT, ALDH2, LRPPRC, MRPS10, MIEN1, ATAD3B, SDHA, CLU, ATP5F1C, APOE, EIF4A3, MRPL40, VDAC3, UQCRC2, CLPX, NDUFB8, NME4, DDX28, ETFA, SLC25A5, AASS, TRMT10C, MRPL32, RARS2,
ERLIN2, SLC25A13, MRPL15, HADHA, TFB1M, MRPS27, IGF2BP2, GLDC, POLRMT, MRPS11
